non-syndromic X-linked intellectual disability 58
Danio rerio, Alliance of Genome Resources disease annotations

A non-syndromic X-linked intellectual disability characterized by mild to moderate intellectual disability and no consistent dysmorphic features that has material basis in hemizygous mutation in the TSPAN7 gene on chromosome Xp11.4.

Identifier: DOID:0112024
Synonyms: INTELLECTUAL DISABILITY, X-LINKED 58; MRX58; TSPAN7-RELATED CONDITION; XLID58; X-linked intellectual developmental disorder 58; X-linked mental retardation 58
Parent terms: is a non-syndromic X-linked intellectual disability; is a X-linked recessive disease
Evidence codes: IEA electronic annotation

Associated genes (1):
- tspan7 (tetraspanin 7): implicated via orthology, IEA based on TSPAN7 (Hsa)
